Disease: familial atrial fibrillation 11
Species: Rattus norvegicus
Database: Rat Genome Database disease ontology annotations
Description: A familial atrial fibrillation that has material basis in heterozygous mutation in the GJA5 gene on chromosome 1q21.2.
Identifier: DOID:0061379
Synonyms: ATFB11
Parent terms: is a familial atrial fibrillation; is a autosomal dominant disease
Evidence codes: ISO sequence orthology

Genes annotated directly (1):
- Gja5 (gap junction protein, alpha 5): ISO from OMIM; ISO from ClinVar PMID:16790700
